# TAF1C

Organism: Homo sapiens
Source: Enrichr library BioPlex 2017
Set type: proteins that physically interact with the named protein or belong to its complex
Resource: http://bioplex.hms.harvard.edu/

Genes (13):
CCT7 EAF1 MECP2 P4HA2 RBM34 RPL14 RPL18A RPL37A RPS14 RRP8 TAF1B TAF1D TRIM44
